microRNA set: ANKDD1A
Species: Homo sapiens
Database: miEAA, NPInter mature

microRNAs (1):
- hsa-miR-3179
